# GOBP_GLYOXYLATE_METABOLIC_PROCESS

Organism: Mus musculus
Source: MSigDB 2026.2.Mm, GO biological process

glyoxylate metabolic process

Members (5):
Agxt, Hoga1, Grhpr, Agxt2, Mgat4a

Exact source: GO:0046487
